# UNC45A

Organism: Homo sapiens
Source: miEAA, miRTarBase mature

microRNAs (7):
hsa-miR-93-5p, hsa-miR-106b-5p, hsa-miR-23b-3p, hsa-miR-940, hsa-miR-1-3p, hsa-miR-93-3p, hsa-miR-125a-5p
